PROK1 (Homo sapiens): relations recorded in curated interaction databases

PROK1 interacts with CLCF1 (BioGRID) [PMID 33961781]; GOPC (BioGRID) [PMID 33961781]; IDE (BioGRID) [PMID 33961781]; TRIM11 (BioGRID) [PMID 33961781].